Organism: Rattus norvegicus
Source: Enrichr library MoTrPAC 2023
Set type: genes responding to endurance training in rat tissues
Resource: https://motrpac-data.org/

Up-regulated or higher (63):
- AABR07021596.3
- AABR07022113.1
- AABR07024203.1
- AABR07024542.1
- AABR07028998.1
- AABR07049960.2
- AABR07051730.1
- AABR07055864.2
- AABR07057150.1
- AABR07061001.1
- AABR07067882.1
- AC094348.3
- AC106648.1
- AC114343.1
- AC117919.1
- Ak8 (adenylate kinase 8)
- Apoc1 (apolipoprotein C1)
- Cct8l2 (chaperonin containing TCP1 subunit 8 like 2)
- Cd5 (Cd5 molecule)
- Cela2a (chymotrypsin like elastase 2A)
- Cep170 (centrosomal protein 170)
- Cetn3 (centrin 3)
- Col23a1 (collagen type XXIII alpha 1 chain)
- Col25a1 (collagen type XXV alpha 1 chain)
- Col4a3 (collagen type IV alpha 3 chain)
- Ctrb1 (chymotrypsinogen B1)
- Dcdc2a (doublecortin domain containing 2a)
- Depdc1b (DEP domain containing 1B)
- Dsg2 (desmoglein 2)
- Edil3 (EGF like and discoidin domains 3)
- Faim (Fas apoptotic inhibitory molecule)
- Fgd1 (FYVE, RhoGEF and PH domain containing 1)
- Gabpb1l (GA binding protein transcription factor, beta subunit 1-like)
- Gmnc (geminin coiled-coil domain containing)
- Gnmt (glycine N-methyltransferase)
- Gpbp1l2 (GC-rich promoter binding protein 1-like 2)
- Gpsm1 (G-protein signaling modulator 1)
- Hcn3 (hyperpolarization-activated cyclic nucleotide-gated potassium channel 3)
- Ibsp (integrin-binding sialoprotein)
- Kcnip2 (potassium voltage-gated channel interacting protein 2)
- Khdc3 (KH domain containing 3, subcortical maternal complex member)
- Kiss1r (KISS1 receptor)
- Lamb1 (laminin subunit beta 1)
- LOC102555924 (uncharacterized LOC102555924)
- LOC103689940 (pancreatic alpha-amylase-like)
- Lpl (lipoprotein lipase)
- Lrrc74b (leucine rich repeat containing 74B)
- Mmp11 (matrix metallopeptidase 11)
- Ms4a6bl1 (membrane-spanning 4-domains, subfamily A, member 6B-like 1)
- Nup210l (nucleoporin 210-like)
- Or13c7e (olfactory receptor family 13 subfamily C member 7E)
- Pnma2 (PNMA family member 2)
- Prss1 (serine protease 1)
- Rec114 (REC114 meiotic recombination protein)
- RF00017
- Scrt1 (scratch family transcriptional repressor 1)
- Slc30a2 (solute carrier family 30 member 2)
- Slc4a5 (solute carrier family 4 member 5)
- Slc5a8 (solute carrier family 5 member 8)
- Tnn (tenascin N)
- Tnnt2 (troponin T2, cardiac type)
- Ucn (urocortin)
- Wdr77 (WD repeat domain 77)

Down-regulated or lower (73):
Ccr8, Igkvl15, AABR07028352.1, AABR07051563.1, Itgal, Psmb8, AABR07028523.1, Nfam1, Marchf10, RT1-A1, Clec2d2l1, AABR07055792.1, Irf1, Gbp2, Irf8, Cyp2f4, Mob3a, Plac8, Rup2l1, Dsg1, AC098750.2, Daw1, Ccl17, Rnf213, AABR07004894.1,
Ca9, Lcp1, AABR07051692.1, Ncf1, Celf6, Itih4, Gbp5, AABR07006033.1, Ciita, Nin, Garin3, Exo1, AABR07065823.2, Wdr91, Ifi47, Ifgga2l1, Ccl20, Nefl, AABR07044354.1, Krt7, Irgm, Dbf4, AABR07034730.3, Efcab11, AC098008.1,
Ccnb1ip1, Cfap418, AABR07034750.1, H3cl, Cacng8, Cxcl9, F7, Acer1, Slfn2, Mfap4, Wdr62, Pilrb1l1, Zp3, AABR07055805.1, Gbp7, Pax5, AABR07027925.2, Ubd, Tap1, RT1-Hb-ps1, Psmb9, Shank2, RT1-T24-3

Gene set: T69-Brown-Adipose Female 1W
